# microtubule plus-end binding

Organism: Arabidopsis thaliana
Source: Gene Ontology annotations
Aspect: molecular function
Evidence codes: IBA biological aspect of ancestor; IDA direct assay; IEA electronic annotation

Binding to the plus end of a microtubule.

Genes annotated directly (2):
- CLASP (CLIP-associated protein): enables, IDA PMID:17873093
- MOR1 (ARM repeat superfamily protein): enables, IEA

Genes annotated directly: enables, IBA (4):
EB1a EB1B EB1C EMB2804

Identifier: GO:0051010
Parent terms: is a microtubule binding
